# TFAP2A (transcription factor AP-2 alpha)

Organism: Homo sapiens
Source: ChEA3 tissue library, ovary
Content: genes co-expressed with the factor in samples of this tissue

Co-expressed genes (300):
TUBG2, RP11-810P12.1, U47924.6, KRT18P9, NME2P1, CFL1P5, RP11-571M6.15, GPR37, RP11-151H2.3, TUBB8P6, GRHL3, MTFR2, PRR18, RP11-790I12.6, HLFP1, TAAR3P, ARL6IP1P2, SIGLEC30P, RP11-618I10.4, RPL32P35, OR2T11, RP11-618N24.1, MAPK6P2, UGT1A12P, RP11-38O14.5,
AC019178.2, FRG2LP, IFIT6P, LRRC46, IL3, G6PC2, GEMIN2, SETP6, NEK2P4, CH17-53B9.2, CTA-246H3.8, RP11-697H10.1, RP11-545G3.2, HCFC1R1, RP11-35N6.6, RP11-488C13.1, MTND5P2, AC013429.5, COX20, RPL5P5, KRT18P36, TMEM160, IVL, THOC3, FGGY,
FCN3, RBM22P13, PHB1P7, RP11-476C8.2, SMYD1, RP11-320L11.2, AC018463.4, LDHAP5, PCYOX1L, FAM90A11, RP11-345P4.6, SLC41A1, HMGN1P14, GOLGA6L5P, TEX29, LDHAL6A, RP11-472I20.6, RPL7P35, METTL15P1, ERICH5, SCML1, RPL17P17, TBC1D13, RP11-325E5.4, RP11-680L20.1,
ZNF596, EIF5AP4, AC016582.2, MRPL57P8, CPHL1P, RP11-429A20.2, CIROZ, RP11-10A2.1, CTC-359D24.3, RING1, RPS4XP8, GJB7, RPL7AP34, BOLA2P2, NHP2P1, TPT1P5, ST13P2, ACOD1, POP5, AGGF1P1, PLA2G4B, RP11-404G16.2, DUSP7, RP11-324H7.1, ADAM3A,
RP11-346C16.1, FOXI2, RNF223, ATP6V0A1, SKP1P1, CECR2, ADK, MTND4P26, KRT18P15, PKD1L2, PHB1P2, ADM2, MTATP8P1, CLVS1, FYTTD1P1, LRRC63, FAM227B, LRRFIP1P1, APOC4, BOLL, AC005477.1, UBE2D3P1, AMDHD1, THEM4, GSC,
RPSAP21, GPR52, UBXN8, AL031664.1, C3orf22, RP11-423H2.1, SAR1AP1, PDXP, AC009967.3, OR6J1, ADARB1, C20orf141, DYNLT2B, TNPO1P1, BIVM-ERCC5, MTND4P16, CTD-2165H16.3, GS1-21A4.2, RP11-1221G12.2, TRIM58, RP11-5A19.5, GLT1D1, SLC7A5, LONRF3, SLC35D4,
PA2G4P1, ENOX1, KLHL7, PHACTR2P1, CTC-451P13.1, TUSC1, NEUROD6, FAM174B, MTCO3P13, PLD5, LAG3, CNN2P1, MAPK6P4, DRD1, MT1B, RP11-315D16.2, ALKBH2, ENO1P4, FGFR4, ZNF583, TUBG1, RPA1, HNRNPAB, SMIM45, SLCO1B7,
DNAAF4, GOLGA8S, MTHFD1, COX6B1P4, HSCB, RAP2CP1, HSBP1L1, DMRTA1, RP11-318A15.7, DNAAF19, AC004953.1, FAM241B, FAM187A, ADAMTSL4, FBP1, RP1-152L7.5, ABHD14A-ACY1, AC062016.3, MT-CO2, RP5-1000K24.2, TK1, SPIN2B, PLPP6, CTD-2104P17.1, NABP1,
CKB, MS4A4E, NCAPG2, CEP19, TRIM16L, PSME3, AC002069.5, PAQR4, FRG1JP, MYL6BP1, PRR34, MPRIP, RFESD, VPS26B, CARD14, RP11-460N20.7, FTOP1, AAMDC, FLJ42102, AC069282.6, RASGEF1C, MYO1C, GOLGA8IP, USP17L10, AC006978.6,
FAM220CP, CAPN3, PXN, SLC41A2, ANKRD7, FHL2, PATL1, ELOVL2, ENOSF1, RPS2P5, PRKACA, CNFN, DHFR, RP1-164F3.8, GOT2P3, AC073551.1, MT-ND4L, PPP6C, AKAP7, PRSS21, PYGL, PRAF2, STAG3, CRIP3, SLC25A39,
CDKN2A, FZD9, FHOD1, MAFA, CRTAP, TMEM220, SACK1G, DCAF8L1, ATP6V0C, PLP2, MSH5-SAPCD1, FAM131C, LY6K, EIF2S2P2, CPS1, CCND2P1, CS, KLHL35, HLA-DRB7, AC004386.4, MYBL2, SAA4, ZNF2, RP11-114M5.1, VEZF1P1,
LIAT1, ILDR2, STAT4, HMCES, PSMD4, AK4P1, FANCA, MYPN, COX6B1P3, SLC17A2, MAPT, AC005559.3, CHRAC1, RPS24P17, CDK2, DUXAP4, PTP4A1, SRARP, TKT, ACTN1, MMP24OS, RFC5, NAT2, RAD54L, RP11-326C3.16
